Neuron, Prostate, Prostate Cancer
Mus musculus, CellMarker 2.0

Cell Ontology: CL:0000540
Papers: N-Myc-mediated epigenetic reprogramming drives lineage plasticity in advanced prostate cancer. The Journal of clinical investigation 2019 (PMID 31260412)
Tissue: Prostate
Condition: Prostate Cancer

Marker genes (1):
- S100a1 (S100 calcium binding protein A1): reported as S100; experiment (PMID 31260412)
